Organism: Homo sapiens
Source: ChEA3 tissue library, urinary
Content: genes co-expressed with the factor in samples of this tissue

Co-expressed genes (300):
MTCO3P10, VCX, PPP4R3C, ZNF733P, AC171558.1, VCX3A, RP11-1217F2.22, RP11-928F19.3, VCX3B, RP11-294C11.3, AC171558.3, RP11-294C11.9, RP11-294C11.1, OR11J5P, GUSBP12, RP11-10F11.3, OR4Q1P, GUSBP10, RP11-294C11.11, RP11-294C11.8, OR4M2, OR4H6P, PRSS3P2, FCRLA, KRT37,
RP11-983G14.5, RP11-738O11.13, VN1R28P, RP11-1217F2.21, OR11K1P, KDM1B, C2orf69P1, TMEM254, MTND4P4, RP11-294C11.10, ZNF723, PRSS2, XXBAC-BPG248L24.10, RP11-1360M22.2, FRG1FP, FSTL5, RARRES2P8, RP11-561N12.2, IGHVIII-11-1, PRXL2A, NF1P9, MTCYBP29, TSPAN14, RP11-810K23.10, BMP6P1,
PLEKHF1, PPIF, PRSS1, RP3-407E4.4, HSPA8P13, WASF5P, ZNF209P, NF1P1, RP11-294C11.7, MAGEA2B, NEK2P2, AC103563.3, IGLVV-58, CTD-2160D9.1, ZNF560, OR5G3, TP53TG3F, RPS24, GSTM4, OR11J2P, MAGEA2, ZNF676, AC133551.1, MACROD2, ATF6B,
GTPBP2, URI1, PKIA, LCE1D, COX7B2, CCNE1, NF1P2, RP11-810K23.6, MAGEA12, AC136612.1, RP11-30H9.1, CTC-435M10.3, NCOR1P2, RP11-697E23.1, GPR158, TTTY25P, OR11H3P, GUCA2A, RP11-1217F2.17, RP11-383B24.3, CNTNAP4, DMAC2, VN1R32P, OR4N2, MRPL48P1,
OR7E121P, C7orf33, RP11-79C23.1, SLC5A4P1, ZNF812P, OR1Q1, TBC1D3P3, POP4, DDX43, DCAF4L2, NRBF2P2, VN1R87P, KRT125P, OR2B4P, SSX4, SSX4B, USP24P1, SOCS2P2, NXF2, NF1P6, LL22NC03-30E12.13, OR8G5, HOMER2P1, RP11-368M16.5, RP11-1217F2.19,
HYAL4, COQ8B, SKIC2, DLG5, SLC38A4, RP11-420K14.2, VCL, IGFL1, SOWAHB, CRH, RP11-754I20.1, SPAG6, ZNF229, MTND4P5, ZNF735, CSAG4, ITPKC, TRIM60P17, CCNYL2, OR9A4, ZNF728, TP53TG3HP, KRT20, TUFT1, SNTG1,
CCDC97, VN1R85P, NEU1, LCE1A, GRAMD4P4, SLC2A6, MAGEA3, OR8G3, ATP6V0CP2, AP3M1, IGHV1OR15-6, FMO9P, IGLVIV-59, RP11-570J4.2, RPS6P8, AP000859.4, CTD-2542C24.14, RP11-810K23.9, OR1J4, VDAC2, CSAG1, IGHVII-44-2, GABRG2, OR7E130P, SHKBP1,
IGHVIII-2-1, TESK2, HNRNPUL1, CLDN1, MAGEA6, GPT2, MBD1, ADAM20P3, TP53TG3B, GRB7, TATDN2P3, NAP1L4P2, PCDHB5, HYOU1, SOX4, RALBP1, POLR3A, POGK, CDKN2B, CCNHP1, FAM8A2P, ZNF681, ASNSP1, CCNG2, NBEAP1,
ALAS1, FRRS1, CDH1, HK2, ZMIZ1, APOBEC3G, AMIGO2, ZNF734P, DDR1, KRT77, LSR, MTCO1P47, OR4A13P, CYP4B1, FNDC11, LCE3C, OR2J2, MED15P6, RBMY1A1, RP11-497J7.1, MAD2L1BP, EXOSC5, AC103563.2, SLC67A2, HSFY1,
OR7E91P, SLC25A15P4, HLA-C, IFFO2, MRGPRX4, NLRP13, RNASEH1P1, STX3, EGLN2, KRT23, RPS6P12, ZNF257, ZNF679, FADS2, RP1-261G23.4, DEFB126, ZC2HC1A, BMP3, RP11-707M1.1, CTAG2, ABC13-48559800H2.2, KNOP1P5, OR5G5P, RP11-244H18.4, RFPL4AP5,
RP11-736N17.11, CSAG3, HORMAD1, ZNF595, OR11H2, RP11-480G7.3, IGHV7-40, HTR2C, VN1R69P, IGHVIII-38-1, OSBP, ANXA11, TNK1, GUCY2GP, CH17-260O16.1, NELFE, ZNF98, CXXC1, SAMD8, IGFL1P1, ZNF729, RNASEH1P2, OR9K1P, MED15P1, HRH3,
B4GALT3, BX255923.2, IFNLR1, CTD-3199J23.6, LIPF, GTF2IP3, AC104532.2, RBMY2EP, HAS3, STARD3, KLHDC8B, VEGFA, RARRES1, BPGM, TGFB1, POU2F3, RP11-104C4.2, TMEM45B, CYB5B, VN1R90P, SLC44A4, SEZ6L2, TP53TG3, GDE1, RP11-460N20.7

Transcription factor: ZNF479 (zinc finger protein 479)
